COPS6 (Homo sapiens): relations recorded in curated interaction databases

COPS6 interacts with ABCC6 (BioGRID) [PMID 29704455]; ABRAXAS2 (IntAct) [PMID 19214193]; ACTB (IntAct/BioGRID) [PMID 21145461]; AGO2 (BioGRID) [PMID 35271311]; AMBRA1 (IntAct) [PMID 21145461]; AMOTL2 (IntAct/BioGRID) [PMID 21145461]; ANKRD39 (BioGRID) [PMID 33961781]; ANXA1 (IntAct/BioGRID) [PMID 21900206]; ANXA7 (IntAct/BioGRID) [PMID 21900206]; AP5S1 (BioGRID) [PMID 33961781]; APBB3 (IntAct/BioGRID) [PMID 28514442, 33961781]; APPBP2 (IntAct/BioGRID) [PMID 21145461]; ASB6 (BioGRID) [PMID 33961781]; ASH2L (IntAct/BioGRID) [PMID 23414517]; ATF1 (BioGRID) [PMID 21145461]; ATP5F1A (BioGRID) [PMID 35831314]; ATP9A (IntAct/BioGRID) [PMID 21145461]; BABAM1 (IntAct) [PMID 19214193]; BACH2 (IntAct/BioGRID) [PMID 21145461]; BAP1 (BioGRID) [PMID 35446349]; BASP1 (BioGRID) [PMID 35831314]; BFSP2 (IntAct/BioGRID) [PMID 32296183]; BMAL1 (BioGRID) [PMID 29871923]; BTBD1 (IntAct/BioGRID) [PMID 19615732, 21145461, 26186194, 28514442, 33961781]; BTBD2 (IntAct/BioGRID/HPRD) [PMID 16169070, 19615732, 21145461, 26186194, 28514442, 33961781].
COPS6 interacts with BTBD9 (IntAct/BioGRID) [PMID 19615732, 21145461]; BTRC (IntAct/BioGRID) [PMID 21145461, 26267535]; C1QBP (IntAct/BioGRID) [PMID 21145461]; C1orf174 (IntAct/BioGRID/HPRD) [PMID 16169070]; C4orf17 (IntAct/BioGRID/HPRD) [PMID 16169070]; C9orf78 (BioGRID) [PMID 35241646]; CAPRIN2 (IntAct/BioGRID) [PMID 21145461]; CASP3 (BioGRID) [PMID 17337451]; CASP6 (BioGRID) [PMID 17337451]; CASP7 (BioGRID) [PMID 17337451]; CASP8 (BioGRID) [PMID 17337451]; CCBE1 (IntAct/BioGRID) [PMID 32296183]; CCDC106 (IntAct/BioGRID/HPRD) [PMID 16169070]; CCNA1 (IntAct/BioGRID) [PMID 21145461]; CCNA2 (IntAct/BioGRID) [PMID 21145461]; CCP110 (BioGRID) [PMID 21145461]; CDH10 (IntAct/BioGRID/HPRD) [PMID 16169070]; CDK1 (IntAct) [PMID 21145461]; CDK2 (IntAct/BioGRID) [PMID 21145461]; CDK3 (IntAct/BioGRID) [PMID 21145461]; CDK4 (IntAct/BioGRID) [PMID 21145461]; CDKN1A (IntAct/BioGRID) [PMID 21900206]; CDKN1B (BioGRID) [PMID 25945542]; CDKN2A (BioGRID) [PMID 31565481]; CDKN2C (IntAct/BioGRID/HPRD) [PMID 16169070].
COPS6 interacts with CENPF (IntAct/BioGRID) [PMID 21145461]; CFTR (IntAct) [PMID 36012204]; CHM (IntAct) [PMID 19615732]; CHRNB1 (IntAct/HPRD) [PMID 16169070]; CKS1B (IntAct/BioGRID) [PMID 19615732, 21145461]; CLNS1A (BioGRID) [PMID 35271311]; CLPB (IntAct/BioGRID) [PMID 19615732]; CLTCL1 (IntAct/BioGRID) [PMID 21145461]; CNKSR2 (IntAct) [PMID 21145461]; CNTRL (IntAct) [PMID 21145461]; COA1 (IntAct/BioGRID) [PMID 21145461]; COP1 (IntAct/BioGRID) [PMID 19295130, 21625211, 33101846]; COPS2 (BIND/IntAct/DIP/BioGRID/HPRD) [PMID 9535219, 10903862, 11285227, 11337588, 12615944, 16045761 and 17 more]; COPS3 (BIND/IntAct/DIP/BioGRID/HPRD) [PMID 9535219, 11285227, 11337588, 12615944, 16036220, 19214193 and 15 more]; COPS4 (BIND/IntAct/DIP/BioGRID/HPRD) [PMID 9535219, 11285227, 11337588, 12615944, 19141280, 19214193 and 18 more]; COPS5 (BIND/IntAct/DIP/BioGRID/HPRD) [PMID 9535219, 11285227, 11337588, 12615944, 18850735, 19141280 and 20 more]; COPS7A (IntAct/DIP/BioGRID/HPRD) [PMID 9535219, 10903862, 11285227, 11337588, 17403899, 19141280 and 16 more]; COPS7B (IntAct/DIP/BioGRID) [PMID 19295130, 19615732, 20399188, 21145461, 22863883, 26186194 and 7 more]; COPS8 (IntAct/DIP/BioGRID/HPRD) [PMID 9535219, 9707402, 11285227, 11337588, 19214193, 19295130 and 15 more]; COPS9 (IntAct/BioGRID) [PMID 19615732, 21145461, 26456823, 33961781]; COX17 (IntAct/BioGRID/HPRD) [PMID 16169070]; COX5A (IntAct/BioGRID/HPRD) [PMID 16169070]; CPSF1 (IntAct/BioGRID) [PMID 21145461]; CRBN (IntAct/DIP/BioGRID) [PMID 19295130, 19615732, 21145461, 24292625, 27029275]; CRELD1 (IntAct/BioGRID/HPRD) [PMID 16169070].
COPS6 interacts with CRIPTO (IntAct/BioGRID/HPRD) [PMID 16169070]; CUL1 (IntAct/BioGRID/HPRD) [PMID 11337588, 19295130, 19615732, 21145461, 22474075, 29103612 and 1 more]; CUL2 (IntAct/BioGRID) [PMID 19295130, 19615732, 21145461, 26186194, 28514442, 33961781]; CUL3 (IntAct/DIP/BioGRID) [PMID 19295130, 19615732, 21145461, 27029275, 28514442, 33961781 and 2 more]; CUL4A (IntAct/DIP/BioGRID/HPRD) [PMID 11337588, 16964240, 17079684, 18606781, 19295130, 19615732 and 10 more]; CUL4B (IntAct/BioGRID) [PMID 19295130, 19615732, 21145461, 22863883, 26186194, 26496610 and 3 more]; CUL5 (IntAct/BioGRID/HPRD) [PMID 11337588, 19295130, 19615732, 21145461, 31253590, 33961781]; CWC25 (IntAct/BioGRID) [PMID 21145461]; DCAF1 (IntAct/BioGRID) [PMID 18606781, 19295130, 19615732, 21145461, 33355139, 33961781 and 1 more]; DCAF10 (IntAct/BioGRID) [PMID 19295130, 21145461]; DCAF11 (IntAct/BioGRID) [PMID 19295130, 19615732, 21145461, 26186194, 28446751, 28514442 and 2 more]; DCAF12 (IntAct/BioGRID) [PMID 21145461]; DCAF12L2 (IntAct/BioGRID) [PMID 21145461]; DCAF15 (BioGRID) [PMID 31452512]; DCAF16 (IntAct/BioGRID) [PMID 19295130, 21145461]; DCAF17 (BioGRID) [PMID 19295130]; DCAF4 (IntAct/BioGRID) [PMID 19615732, 21145461, 26186194, 28514442, 33961781]; DCAF4L1 (IntAct/BioGRID) [PMID 21145461]; DCAF4L2 (BioGRID) [PMID 27158335]; DCAF5 (IntAct) [PMID 21145461]; DCAF6 (IntAct) [PMID 21145461]; DCAF7 (IntAct/BioGRID) [PMID 21145461]; DCAF8 (IntAct/BioGRID) [PMID 19295130, 21145461]; DCUN1D1 (IntAct/BioGRID) [PMID 21145461]; DDA1 (IntAct/BioGRID) [PMID 19295130, 19615732, 21145461, 33961781].
COPS6 interacts with DDB1 (IntAct/DIP/BioGRID) [PMID 16949367, 16964240, 19214193, 19295130, 21145461, 22767593 and 3 more]; DDB2 (IntAct/BioGRID) [PMID 12732143, 16260596, 19295130, 19615732, 21145461, 26186194 and 3 more]; DDX3X (IntAct/BioGRID) [PMID 21145461]; DDX5 (IntAct/BioGRID) [PMID 21145461]; DENR (IntAct/BioGRID) [PMID 28514442, 33961781]; DET1 (IntAct/BioGRID) [PMID 28514442, 33961781]; DIS3L2 (IntAct/BioGRID/HPRD) [PMID 16169070]; DISC1 (IntAct) [PMID 31413325]; DLEU1 (IntAct/BioGRID/HPRD) [PMID 16169070]; DMBT1 (IntAct/BioGRID) [PMID 21145461]; DOCK7 (BioGRID) [PMID 35831314]; DPF2 (BioGRID) [PMID 28533407]; DSP (BioGRID) [PMID 33857019]; DTL (IntAct/BioGRID) [PMID 16861906, 19295130, 19615732, 21145461]; DYNLL1 (BioGRID) [PMID 35831314]; EDN1 (IntAct/BioGRID/HPRD) [PMID 16169070]; EEF1A2 (IntAct/BioGRID) [PMID 21145461]; EEF2 (IntAct/BioGRID) [PMID 21145461]; EFTUD2 (BioGRID) [PMID 35831314]; EHBP1 (IntAct/BioGRID) [PMID 21145461]; EIF3E (BioGRID/HPRD) [PMID 12220626]; ELOB (IntAct/BioGRID) [PMID 19295130, 21145461, 31253590]; ELOC (IntAct/BioGRID) [PMID 19295130, 19615732, 21145461]; ELOCP3 (BioGRID) [PMID 21145461]; EMD (IntAct/BioGRID/HPRD) [PMID 16169070].
COPS6 interacts with EP300 (IntAct/BioGRID/HPRD) [PMID 16169070, 33742100]; EPB41L2 (BioGRID) [PMID 35831314]; EPB41L4A-DT (BioGRID) [PMID 21145461]; ERCC6 (BioGRID) [PMID 22032989, 26030138]; ERCC8 (IntAct/BioGRID) [PMID 12732143, 19295130, 19615732, 21145461, 29531219, 34581821]; ERH (IntAct/BioGRID/HPRD) [PMID 16169070]; EWSR1 (IntAct/BioGRID) [PMID 21145461]; FAM83G (BioGRID) [PMID 35831314]; FAU (IntAct/BioGRID/HPRD) [PMID 16169070]; FBXL12 (IntAct/BioGRID) [PMID 21145461]; FBXL14 (IntAct/BioGRID) [PMID 21145461, 28514442, 33961781]; FBXL15 (IntAct/BioGRID) [PMID 21145461]; FBXL18 (IntAct/BioGRID) [PMID 21145461]; FBXL5 (IntAct/BioGRID) [PMID 28514442, 33961781]; FBXL6 (BioGRID) [PMID 33961781]; FBXO11 (IntAct/BioGRID) [PMID 19615732, 21145461]; FBXO17 (IntAct/BioGRID) [PMID 19615732, 21145461, 26186194, 28514442, 33961781]; FBXO21 (IntAct/BioGRID) [PMID 21145461]; FBXO22 (IntAct/BioGRID) [PMID 19615732]; FBXO3 (IntAct) [PMID 21145461]; FBXO32 (BioGRID) [PMID 33462405]; FBXO42 (IntAct/BioGRID) [PMID 21145461, 36129980]; FBXO44 (IntAct/BioGRID) [PMID 19615732, 21145461]; FBXO6 (BioGRID) [PMID 22268729, 26186194]; FBXO7 (IntAct/BioGRID) [PMID 19615732, 21145461, 28514442, 33961781].
COPS6 interacts with FBXW11 (IntAct) [PMID 21145461]; FBXW4 (IntAct/BioGRID) [PMID 21145461, 23658844]; FBXW9 (IntAct/BioGRID) [PMID 19615732, 21145461]; FECH (IntAct/BioGRID) [PMID 21145461]; FEM1B (IntAct/BioGRID) [PMID 19615732, 21145461, 26186194, 28514442, 33961781]; FOS (BioGRID) [PMID 32289284]; FOXI1 (IntAct/BioGRID) [PMID 21145461]; FOXO4 (BioGRID) [PMID 33101846]; FSBP (BioGRID) [PMID 21145461]; FUS (IntAct/BioGRID) [PMID 21145461]; FYN (IntAct) [PMID 31413325]; GAPDH (IntAct/BioGRID) [PMID 21145461, 24421388]; GPS1 (IntAct/DIP/BioGRID/HPRD) [PMID 9535219, 11285227, 11337588, 19141280, 19615732, 20399188 and 10 more]; GRB2 (BioGRID) [PMID 35831314]; HERC5 (BioGRID) [PMID 34147029]; HMOX2 (IntAct/BioGRID/HPRD) [PMID 16169070]; HNRNPA2B1 (IntAct/BioGRID) [PMID 21145461]; HNRNPAB (IntAct/BioGRID) [PMID 21145461]; HNRNPD (IntAct/BioGRID) [PMID 21145461]; HNRNPDL (IntAct/BioGRID) [PMID 21145461]; HNRNPF (IntAct/BioGRID) [PMID 21145461]; HNRNPH1 (IntAct/BioGRID) [PMID 21145461]; HNRNPH2 (BioGRID) [PMID 21145461]; HNRNPH3 (IntAct/BioGRID) [PMID 21145461]; HNRNPUL1 (IntAct/BioGRID) [PMID 21145461].
COPS6 interacts with HOGA1 (BioGRID) [PMID 33961781]; HSP90AA1 (IntAct/BioGRID) [PMID 21145461]; HSP90AA2P (IntAct) [PMID 21145461]; HSP90AB1 (BioGRID) [PMID 35831314]; HSP90B1 (IntAct/BioGRID) [PMID 21145461]; HSPA12A (BioGRID) [PMID 33961781]; HSPA1A (BioGRID) [PMID 21145461, 32687490]; HSPA1B (BioGRID) [PMID 21145461, 32687490]; HSPA1L (IntAct/BioGRID) [PMID 21145461]; HSPA5 (IntAct/BioGRID) [PMID 21145461, 35831314]; HSPA6 (BioGRID) [PMID 35831314]; HSPA7 (IntAct/BioGRID) [PMID 21145461, 32687490]; HSPA8 (IntAct/BioGRID) [PMID 21145461]; HSPA9 (IntAct/BioGRID) [PMID 21145461]; HUWE1 (IntAct/BioGRID) [PMID 19214193, 35831314]; IGHV3OR15-7 (BioGRID) [PMID 21145461]; IMPDH2 (IntAct/BioGRID) [PMID 21145461]; IRF5 (BioGRID) [PMID 29339435]; IRF8 (IntAct/BioGRID) [PMID 21903422]; JUN (IntAct/BioGRID) [PMID 25609649, 26237449]; KCTD10 (IntAct/BioGRID) [PMID 21145461]; KCTD18 (IntAct/BioGRID) [PMID 21145461, 33961781]; KCTD3 (IntAct/BioGRID) [PMID 19615732]; KCTD7 (IntAct/BioGRID) [PMID 21145461]; KCTD9 (BioGRID) [PMID 33961781].
COPS6 interacts with KIF21A (BioGRID) [PMID 35831314]; KIR2DS1 (BioGRID) [PMID 21145461]; KIR2DS5 (BioGRID) [PMID 21145461]; KLHDC3 (IntAct/BioGRID) [PMID 26186194, 28514442, 33961781]; KLHL10 (IntAct/BioGRID) [PMID 28514442, 33961781]; KLHL12 (IntAct/BioGRID) [PMID 21145461, 30190310]; KLHL13 (IntAct/BioGRID) [PMID 19615732, 21145461]; KLHL15 (IntAct/BioGRID) [PMID 19615732, 21145461, 33961781]; KLHL18 (IntAct/BioGRID) [PMID 19615732, 21145461, 33961781]; KLHL20 (IntAct/BioGRID) [PMID 19615732]; KLHL22 (IntAct/BioGRID) [PMID 19615732, 21145461]; KLHL23 (IntAct) [PMID 21145461]; KLHL24 (IntAct/BioGRID) [PMID 19615732, 21145461]; KLHL26 (IntAct) [PMID 21145461]; KLHL42 (IntAct/BioGRID) [PMID 19615732, 21145461]; KLHL8 (IntAct/BioGRID) [PMID 19615732, 21145461]; KLHL9 (IntAct/BioGRID) [PMID 19615732, 21145461]; KNG1 (IntAct/BioGRID) [PMID 21145461]; KRT1 (IntAct/BioGRID) [PMID 21145461]; KRT10 (IntAct/BioGRID) [PMID 21145461]; KRT2 (IntAct/BioGRID) [PMID 21145461]; KRT24 (IntAct/BioGRID) [PMID 21145461]; KRT5 (IntAct/BioGRID) [PMID 21145461]; KRT75 (IntAct/BioGRID) [PMID 21145461]; KRT76 (IntAct/BioGRID) [PMID 21145461].
COPS6 interacts with KRT9 (IntAct/BioGRID) [PMID 21145461]; KSR2 (BioGRID) [PMID 21145461]; LAMA4 (IntAct/BioGRID/HPRD) [PMID 16169070]; LARP4 (IntAct/BioGRID) [PMID 21145461]; LPL (IntAct/BioGRID/HPRD) [PMID 16169070]; LRR1 (IntAct/BioGRID) [PMID 19295130, 19615732, 21145461, 26186194, 28514442, 33961781]; LRRC14 (IntAct/BioGRID) [PMID 19295130, 19615732, 21145461]; LRRC47 (IntAct/BioGRID) [PMID 21145461]; LRRK2 (IntAct) [PMID 31046837]; LYZ (IntAct/BioGRID) [PMID 21145461]; MAFB (BioGRID) [PMID 31822558]; MAP1LC3B (BioGRID) [PMID 31006538]; MAP3K1 (BioGRID) [PMID 26237449]; MAP7D1 (IntAct/BioGRID/HPRD) [PMID 16169070]; MAPK1 (IntAct/BioGRID) [PMID 26267535]; MAPK6 (IntAct/BioGRID) [PMID 21900206, 26972000]; MAPKAPK3 (IntAct/BioGRID) [PMID 21900206]; MAPT (IntAct) [PMID 35063084]; MAVS (BioGRID) [PMID 30410068]; MBTD1 (IntAct/BioGRID) [PMID 21145461]; MCC (IntAct) [PMID 17353931]; MIF (IntAct/HPRD) [PMID 15757663]; MNAT1 (IntAct/BioGRID/HPRD) [PMID 16169070]; MYCBP (IntAct/BioGRID/HPRD) [PMID 16169070]; MYH9 (BioGRID) [PMID 35831314].
COPS6 interacts with NCKIPSD (BioGRID) [PMID 35831314]; NCL (IntAct/BioGRID) [PMID 21145461]; NEDD8 (IntAct/DIP/BioGRID) [PMID 16503656, 19615732, 21145461, 25144743, 27029275, 34642328]; NFKB1 (IntAct/BioGRID) [PMID 21145461]; NHERF2 (BioGRID) [PMID 33961781]; NMRAL1 (BioGRID) [PMID 31796584]; NOD1 (BioGRID) [PMID 17337451]; NOD2 (BioGRID) [PMID 17337451]; NPM1 (IntAct/BioGRID) [PMID 21145461]; NR3C1 (BioGRID/HPRD) [PMID 12237292]; NT5C2 (BioGRID) [PMID 35831314]; NTRK1 (BioGRID) [PMID 25921289]; NUDT1 (IntAct/BioGRID) [PMID 21145461]; ORAI2 (IntAct/BioGRID/HPRD) [PMID 16169070]; PAAF1 (IntAct) [PMID 19214193]; PABPC1 (IntAct/BioGRID) [PMID 21145461]; PAEP (IntAct/BioGRID/HPRD) [PMID 16169070]; PAFAH1B3 (IntAct/BioGRID/HPRD) [PMID 16169070]; PBX2 (BIND/IntAct/HPRD) [PMID 14667819]; PDCD2L (IntAct/BioGRID) [PMID 21145461]; PDZK1IP1 (IntAct/BioGRID/HPRD) [PMID 16169070]; PFKL (IntAct/BioGRID/HPRD) [PMID 16169070]; PHIP (BioGRID) [PMID 29089422]; PHKA2 (BioGRID) [PMID 21145461]; PHYHIP (IntAct/BioGRID/HPRD) [PMID 16169070].
COPS6 interacts with PLCG1 (BioGRID) [PMID 35831314]; PLEKHA4 (BioGRID) [PMID 31091453]; PMF1 (IntAct/BioGRID/HPRD) [PMID 16169070]; POLD1 (BioGRID) [PMID 21145461]; POLR2A (BioGRID) [PMID 35831314]; POP7 (BioGRID) [PMID 22863883]; PPP1R12B (IntAct/BioGRID) [PMID 21145461]; PRAME (BioGRID) [PMID 33961781]; PRDX1 (IntAct/BioGRID) [PMID 21145461]; PRIM1 (IntAct/BioGRID) [PMID 21145461]; PRKN (BioGRID) [PMID 35256949]; PRKRA (IntAct/BioGRID/HPRD) [PMID 16169070]; PRNP (IntAct/BioGRID) [PMID 29791485]; PSAP (IntAct/BioGRID/HPRD) [PMID 16169070]; PSMA7 (IntAct) [PMID 19214193]; PSMC1 (IntAct) [PMID 19214193]; PSMC2 (IntAct) [PMID 19214193]; PSMC3 (IntAct) [PMID 19214193]; PSMC4 (IntAct) [PMID 19214193]; PSMC5 (IntAct) [PMID 19214193]; PSMD1 (IntAct) [PMID 19214193]; PSMD10 (IntAct) [PMID 19214193]; PSMD11 (IntAct/BioGRID/HPRD) [PMID 16169070, 19214193]; PSMD12 (IntAct) [PMID 19214193]; PSMD14 (IntAct/BioGRID) [PMID 19214193, 26344197].
COPS6 interacts with PSMD2 (IntAct) [PMID 19214193]; PSMD3 (IntAct) [PMID 19214193]; PSMD5 (IntAct) [PMID 19214193]; PSMD6 (IntAct) [PMID 19214193]; PSMD7 (IntAct) [PMID 19214193]; PSME3 (BioGRID) [PMID 31565481]; PTEN (IntAct/BioGRID/HPRD) [PMID 16169070]; PWP1 (IntAct/BioGRID) [PMID 21145461]; QTRT1 (IntAct/BioGRID/HPRD) [PMID 16169070]; RAB27A (IntAct/BioGRID/HPRD) [PMID 16169070]; RAB40A (BioGRID) [PMID 26186194, 33961781]; RAD54B (BioGRID) [PMID 21145461]; RAE1 (IntAct/BioGRID) [PMID 19615732, 21145461]; RARA (BioGRID) [PMID 21145461]; RBM14 (BioGRID) [PMID 21145461]; RBM4 (BioGRID) [PMID 21145461]; RBX1 (IntAct/DIP/BioGRID/HPRD) [PMID 11337588, 19295130, 27029275, 35831314]; RECQL4 (BioGRID) [PMID 29229926]; RFC5 (IntAct/BioGRID/HPRD) [PMID 16169070]; RHOBTB1 (IntAct/BioGRID) [PMID 21145461, 26186194, 28514442, 31871319, 33961781]; RHOBTB2 (BioGRID) [PMID 31871319]; RIBC2 (IntAct/BioGRID) [PMID 21145461]; RIGI (BioGRID) [PMID 32513696]; RNF138 (IntAct/BioGRID) [PMID 21145461]; RNF20 (IntAct) [PMID 19214193].
COPS6 interacts with ROGDI (IntAct/BioGRID/HPRD) [PMID 16169070]; RPA2 (IntAct/BioGRID/HPRD) [PMID 16169070]; RPGR (IntAct/BioGRID) [PMID 21145461]; RPL11 (IntAct/BioGRID) [PMID 21145461]; RPL15 (IntAct/BioGRID/HPRD) [PMID 16169070, 21145461]; RPL18 (IntAct/BioGRID) [PMID 21145461]; RPL22L1 (IntAct/BioGRID) [PMID 21145461]; RPL23 (IntAct/BioGRID) [PMID 21145461]; RPL24 (IntAct/BioGRID) [PMID 21145461]; RPL29P30 (BioGRID) [PMID 21145461]; RPL31 (IntAct/BioGRID) [PMID 21145461]; RPL36AP37 (BioGRID) [PMID 21145461]; RPL38 (IntAct/BioGRID) [PMID 21145461]; RPL4 (IntAct/BioGRID) [PMID 21145461]; RPL6 (IntAct/BioGRID) [PMID 21145461]; RPL7A (IntAct) [PMID 21145461]; RPL7AP27 (BioGRID) [PMID 21145461]; RPL7AP9 (BioGRID) [PMID 21145461]; RPL7P32 (BioGRID) [PMID 21145461]; RPL8 (IntAct/BioGRID) [PMID 21145461]; RPLP1 (IntAct/BioGRID) [PMID 21145461]; RPLP2 (IntAct/BioGRID) [PMID 21145461]; RPS11 (IntAct/BioGRID) [PMID 21145461]; RPS14 (IntAct/BioGRID) [PMID 21145461]; RPS15A (IntAct/BioGRID) [PMID 21145461].
COPS6 interacts with RPS2 (IntAct/BioGRID) [PMID 21145461]; RPS20 (IntAct/BioGRID) [PMID 21145461]; RPS4X (IntAct/BioGRID) [PMID 21145461]; RRP12 (IntAct/BioGRID) [PMID 21145461]; RSF1 (IntAct/BioGRID) [PMID 21145461]; S100A10 (IntAct/BioGRID/HPRD) [PMID 16169070]; SAMHD1 (IntAct/BioGRID) [PMID 21145461]; SAT1 (IntAct/BioGRID/HPRD) [PMID 16169070]; SCG2 (IntAct/BioGRID) [PMID 21145461]; SDHA (IntAct/BioGRID) [PMID 21145461]; SERPINA5 (IntAct/BioGRID/HPRD) [PMID 16169070]; SERPINB9 (IntAct/BioGRID/HPRD) [PMID 16169070]; SFN (IntAct/BioGRID) [PMID 21625211]; SHANK3 (IntAct/BioGRID) [PMID 21653829]; SHC3 (IntAct/BioGRID) [PMID 32296183]; SHKBP1 (IntAct/BioGRID) [PMID 19615732]; SHLD2 (BioGRID) [PMID 30154076]; SIN3A (BioGRID) [PMID 35831314]; SKP1 (IntAct/BioGRID) [PMID 19295130, 21145461]; SKP2 (IntAct/BioGRID) [PMID 19615732, 21145461, 28514442, 33961781]; SLC25A5 (IntAct/BioGRID) [PMID 21145461]; SLC2A1 (IntAct/BioGRID/HPRD) [PMID 16169070]; SMC3 (IntAct/BioGRID) [PMID 21145461]; SMN1 (IntAct/BioGRID/HPRD) [PMID 16169070, 21900206]; SMN2 (IntAct/BioGRID/HPRD) [PMID 16169070, 21900206].
COPS6 interacts with SMPD3 (IntAct) [PMID 16169070]; SNAI1 (BioGRID) [PMID 31911859, 33162808]; SNRNP200 (BioGRID) [PMID 35831314]; SNRNP70 (IntAct/BioGRID) [PMID 21145461]; SNRPC (IntAct/BioGRID) [PMID 21145461]; SNRPD1 (BioGRID) [PMID 21145461]; SNRPD2 (IntAct) [PMID 21145461]; SNRPG (IntAct/BioGRID/HPRD) [PMID 16169070]; SNW1 (IntAct/BioGRID) [PMID 20467437]; SNX4 (IntAct/BioGRID) [PMID 21145461]; SORL1 (IntAct/BioGRID) [PMID 21145461]; SPOP (IntAct/DIP) [PMID 27029275]; STAMBPL1 (BioGRID) [PMID 35066747]; STK11 (IntAct/BioGRID) [PMID 32707033, 34591612]; STK40 (IntAct/BioGRID/HPRD) [PMID 16169070]; STX5 (IntAct/BioGRID/HPRD) [PMID 16169070]; SULT1E1 (IntAct/BioGRID/HPRD) [PMID 16169070]; SYCE3 (IntAct/BioGRID) [PMID 28514442, 33961781]; SYNCRIP (IntAct/BioGRID) [PMID 21145461]; SYNM (IntAct/BioGRID) [PMID 21145461]; SYT2 (BioGRID) [PMID 33961781]; TAF1 (BIND) [PMID 12808131]; TAF15 (IntAct/BioGRID) [PMID 21145461]; TFG (IntAct/BioGRID) [PMID 21145461]; TIAL1 (IntAct/BioGRID) [PMID 21145461].
COPS6 interacts with TK1 (IntAct/BioGRID/HPRD) [PMID 16169070, 21900206]; TOR1AIP2 (IntAct/BioGRID) [PMID 19295130, 19615732, 21145461]; TP53 (BioGRID/HPRD) [PMID 11285227, 35831314]; TP63 (BioGRID) [PMID 21988832]; TRDMT1 (IntAct/BioGRID/HPRD) [PMID 16169070]; TRIB3 (IntAct/BioGRID/HPRD) [PMID 16169070]; TRIM14 (BioGRID) [PMID 29053956]; TRIM67 (BioGRID) [PMID 36215168]; TRPC4AP (IntAct) [PMID 21145461]; TSG101 (IntAct) [PMID 19549727]; TUBA1C (IntAct/BioGRID) [PMID 21145461]; TUBA4A (IntAct/BioGRID) [PMID 21145461]; TUBB (IntAct/BioGRID) [PMID 21145461]; TUBB1 (IntAct/BioGRID) [PMID 21145461]; TUBB4B (IntAct/BioGRID) [PMID 21145461]; TULP3 (BioGRID) [PMID 33187986]; TXN (IntAct/BioGRID) [PMID 21145461]; UBC (BioGRID) [PMID 21145461, 36114200]; UBE2M (IntAct/BioGRID) [PMID 21145461, 28514442, 28581483, 33961781]; UBE3A (BioGRID) [PMID 26318036]; UCHL3 (IntAct/BioGRID) [PMID 19615732]; USHBP1 (IntAct/BioGRID) [PMID 32296183]; USP7 (BioGRID) [PMID 22863883]; USP9X (BioGRID) [PMID 35831314]; USP9Y (IntAct) [PMID 19214193].
COPS6 interacts with VIM (BIND/IntAct/HPRD) [PMID 15383276]; WDR3 (BioGRID) [PMID 35271311]; WDR6 (BioGRID) [PMID 35831314]; WDTC1 (IntAct) [PMID 21145461]; WIPI2 (IntAct/BioGRID/HPRD) [PMID 16169070]; ZEB2 (IntAct/BioGRID/HPRD) [PMID 16169070]; ZFHX3 (IntAct/BioGRID) [PMID 32296183]; ZMAT2 (IntAct/BioGRID) [PMID 21145461]; ZNF24 (IntAct/BioGRID/HPRD) [PMID 16169070]; ZRANB1 (BioGRID) [PMID 35944360]; ZYG11B (IntAct/BioGRID) [PMID 19615732].
COPS6 is affected by zinc(2+) (IntAct) [PMID 14681455].
COPS6 is in a complex with COPS2 (IntAct/CORUM) [PMID 9535219, 11285227, 12732143, 14681455]; COPS3 (IntAct/CORUM) [PMID 9535219, 11285227, 12732143, 14681455]; COPS4 (IntAct/CORUM) [PMID 9535219, 11285227, 12732143, 14681455]; COPS5 (IntAct/CORUM) [PMID 9535219, 11285227, 12732143, 14681455]; COPS7A (IntAct/CORUM) [PMID 9535219, 11285227, 12732143, 14681455]; COPS7B (IntAct) [PMID 14681455]; COPS8 (IntAct/CORUM) [PMID 9535219, 11285227, 12732143, 14681455]; CUL4A (CORUM) [PMID 12732143]; DDB1 (CORUM) [PMID 12732143]; DDB2 (CORUM) [PMID 12732143]; ERCC8 (CORUM) [PMID 12732143]; GPS1 (IntAct/CORUM) [PMID 9535219, 11285227, 12732143, 14681455]; POLR2A (CORUM) [PMID 12732143]; RBX1 (CORUM) [PMID 12732143]; TP53 (CORUM) [PMID 11285227].